Organism: Homo sapiens
Source: Enrichr library PheWeb 2019
Set type: genes mapped to variants associated with a trait
Resource: http://pheweb.sph.umich.edu/

Genes (25):
COL4A1 DCK DOK5 EPB41L4A FBXL7 FERMT1 FGF9 FMOD GALC GJB1 HMCN2 KCND2 KCNMB2 LINC01644 LYPLAL1 NSUN7 OR52M1 PABPC5 PLB1 PNPLA6 ROBO2 SERBP1 SH3BGRL SIX2 TMEM132B

Gene set: Cancer of bladder
